Relations of Homo sapiens PHC3 in curated interaction databases, through Pathway Commons

PHC3 interacts with AGR2 (IntAct/BioGRID) [PMID 32296183]; ALB (IntAct/BioGRID) [PMID 15174051]; BAG2 (BioGRID) [PMID 33961781]; BCOR (BioGRID) [PMID 24981860]; BCORL1 (BioGRID) [PMID 24981860]; BMI1 (IntAct/BioGRID) [PMID 19636380, 20601937, 22325352, 24457600, 24981860, 27705803 and 2 more]; BRD4 (BioGRID) [PMID 30554943]; CBX2 (IntAct/BioGRID) [PMID 22325352, 24981860, 27705803]; CBX4 (IntAct/BioGRID) [PMID 21282530, 22325352, 24981860, 26496610, 27705803]; CBX6 (IntAct/BioGRID) [PMID 22325352, 24981860, 27705803, 33961781]; CBX7 (IntAct/BioGRID) [PMID 24981860, 26186194, 27705803, 28514442, 33961781]; CBX8 (IntAct/BioGRID) [PMID 22325352, 24981860, 26496610, 27705803]; CSNK2A2 (BioGRID) [PMID 24981860]; CTBP1 (IntAct) [PMID 31041561, 35016035]; DDI1 (IntAct/BioGRID) [PMID 26186194, 28514442, 33961781]; E2F6 (BioGRID) [PMID 24981860]; EED (BioGRID) [PMID 24457600]; EMSY (BioGRID) [PMID 26841866]; ESR1 (IntAct/BioGRID) [PMID 31527615]; ESR2 (BioGRID) [PMID 29509190]; FBLN5 (BioGRID) [PMID 33961781]; FBRS (BioGRID) [PMID 24981860]; FEV (IntAct/BioGRID) [PMID 35140242]; FHL2 (BioGRID) [PMID 33961781]; H2BC10 (BioGRID) [PMID 34079125].
PHC3 interacts with H2BC4 (BioGRID) [PMID 34079125]; H2BC6 (BioGRID) [PMID 34079125]; H2BC7 (BioGRID) [PMID 34079125]; H2BC8 (BioGRID) [PMID 34079125]; H3-4 (BioGRID) [PMID 20850016]; H3C1 (BioGRID) [PMID 36089195]; H3C10 (BioGRID) [PMID 36089195]; H3C11 (BioGRID) [PMID 36089195]; H3C12 (BioGRID) [PMID 36089195]; H3C2 (BioGRID) [PMID 36089195]; H3C3 (BioGRID) [PMID 36089195]; H3C4 (BioGRID) [PMID 36089195]; H3C6 (BioGRID) [PMID 36089195]; H3C7 (BioGRID) [PMID 36089195]; H3C8 (BioGRID) [PMID 36089195]; H4C1 (BioGRID) [PMID 30804502]; H4C11 (BioGRID) [PMID 30804502]; H4C12 (BioGRID) [PMID 30804502]; H4C13 (BioGRID) [PMID 30804502]; H4C14 (BioGRID) [PMID 30804502]; H4C15 (BioGRID) [PMID 30804502]; H4C16 (BioGRID) [PMID 30804502]; H4C2 (BioGRID) [PMID 30804502]; H4C3 (BioGRID) [PMID 30804502]; H4C4 (BioGRID) [PMID 30804502].
PHC3 interacts with H4C5 (BioGRID) [PMID 30804502]; H4C6 (BioGRID) [PMID 30804502]; H4C8 (BioGRID) [PMID 30804502]; H4C9 (BioGRID) [PMID 30804502]; HYPK (BioGRID) [PMID 32296183]; KDM2B (BioGRID) [PMID 24981860]; KRT8 (IntAct/BioGRID) [PMID 30021884]; LMNB1 (IntAct/BioGRID) [PMID 27705803]; LMNB2 (IntAct/BioGRID) [PMID 27705803]; LYN (BioGRID) [PMID 34079125]; MCRIP2 (IntAct/BioGRID) [PMID 27705803]; NAA40 (BioGRID) [PMID 33916271]; NPAS1 (BioGRID) [PMID 33961781]; NUFIP2 (IntAct/BioGRID) [PMID 27705803]; NUP43 (BioGRID) [PMID 37689310]; OGT (IntAct/BioGRID) [PMID 25416956]; PARP1 (BioGRID) [PMID 34079125]; PCGF1 (BioGRID) [PMID 24981860]; PCGF2 (IntAct/BioGRID) [PMID 19636380, 20601937, 22325352, 24981860, 27705803, 28514442 and 1 more]; PCGF3 (BioGRID) [PMID 24981860]; PCGF5 (BioGRID) [PMID 24981860]; PCGF6 (BioGRID) [PMID 24981860]; PHC1 (IntAct/BioGRID) [PMID 22325352, 24981860, 28514442, 33961781]; PHC2 (BioGRID) [PMID 22325352, 24981860]; POLR1E (BioGRID) [PMID 34079125].
PHC3 interacts with POLR1G (BioGRID) [PMID 34079125]; PUDP (BioGRID) [PMID 33961781]; RAF1 (BioGRID) [PMID 36244648]; RIGI (BioGRID) [PMID 32513696]; RING1 (IntAct/BioGRID) [PMID 22325352, 24981860, 27705803]; RNF2 (IntAct/BioGRID) [PMID 22325352, 24457600, 24981860, 26496610, 27705803]; RPS3 (IntAct/BioGRID) [PMID 27705803]; RYBP (BioGRID) [PMID 24981860]; SCMH1 (IntAct/BioGRID) [PMID 22325352, 24981860]; SCML1 (IntAct/BioGRID) [PMID 22325352, 27705803]; SFTPC (BioGRID) [PMID 33961781]; SKP1 (BioGRID) [PMID 24981860]; SNRNP40 (BioGRID) [PMID 37689310]; SOX2 (IntAct/BioGRID) [PMID 23667531]; SRF (IntAct) [PMID 35016035]; TACSTD2 (BioGRID) [PMID 35831314]; TERF2IP (BioGRID) [PMID 34079125]; TLE3 (BioGRID) [PMID 37689310]; TMEM106B (BioGRID) [PMID 35831314]; TP53 (IntAct/BioGRID) [PMID 27705803]; TRIM25 (BioGRID) [PMID 29117863]; TUBA1C (IntAct/BioGRID) [PMID 27705803]; VIRMA (BioGRID) [PMID 29507755]; YAF2 (BioGRID) [PMID 24981860]; ZNF131 (BioGRID) [PMID 26841866].
PHC3 is in a complex with BMI1 (IntAct/CORUM) [PMID 12167701, 14681455, 22325352, 26711500, 28087428, 29089522 and 5 more]; CBX2 (IntAct/CORUM) [PMID 12167701, 14681455, 22325352, 28087428, 34009336, 34680880]; CBX4 (IntAct/CORUM) [PMID 12167701, 14681455, 22325352, 26711500, 28087428, 34009336 and 1 more]; CBX6 (IntAct) [PMID 14681455, 22325352, 26711500, 28087428, 29089522, 33202645 and 2 more]; CBX7 (IntAct) [PMID 14681455, 20696397, 28087428, 33202645, 34009336, 34659360 and 1 more]; CBX8 (IntAct/CORUM) [PMID 12167701, 14681455, 28087428, 33202645, 34009336, 34592789 and 1 more]; HSPA1A (CORUM) [PMID 12167701]; PCGF2 (IntAct) [PMID 14681455, 20696397, 22325352, 26711500, 28087428, 33202645 and 4 more]; PHC1 (CORUM) [PMID 12167701]; PHC2 (CORUM) [PMID 12167701]; RING1 (IntAct/CORUM) [PMID 12167701, 14681455, 22325352, 26711500, 28087428, 29089522 and 5 more]; RNF2 (IntAct/CORUM) [PMID 12167701, 14681455, 20696397, 22325352, 26711500, 28087428 and 6 more]; SCMH1 (CORUM) [PMID 12167701]; SMARCA5 (CORUM) [PMID 12167701]; YY1 (CORUM) [PMID 12167701].